# mechanoreceptor differentiation

Organism: Mus musculus
Source: Gene Ontology annotations
Aspect: biological process
Evidence codes: IBA biological aspect of ancestor; IEA electronic annotation; IGI genetic interaction; IMP mutant phenotype

The process in which a relatively unspecialized cell acquires specialized features of a mechanoreceptor, a cell specialized to transduce mechanical stimuli and relay that information centrally in the nervous system.

Genes annotated directly (7):
- Bdnf (brain derived neurotrophic factor): acts upstream of or within, IGI with Ntf3 (occurs in fibula; results in acquisition of features of mechanoreceptor cell) PMID:15376326; IGI with Ntf5 (occurs in fibula; results in acquisition of features of mechanoreceptor cell) PMID:15376326
- Myo7a (myosin VIIA): acts upstream of or within, IMP PMID:17567809
- Ntf3 (neurotrophin 3): acts upstream of or within, IGI with Bdnf (occurs in fibula; results in acquisition of features of mechanoreceptor cell) PMID:15376326; IGI with Ntf5 (occurs in fibula; results in acquisition of features of mechanoreceptor cell) PMID:15376326
- Ntf5 (neurotrophin 5): acts upstream of or within, IGI with Bdnf (occurs in fibula; results in acquisition of features of mechanoreceptor cell) PMID:15376326; IGI with Ntf3 (occurs in fibula; results in acquisition of features of mechanoreceptor cell) PMID:15376326
- Ntrk1 (neurotrophic tyrosine kinase, receptor, type 1): acts upstream of or within, IMP (occurs in fibula; results in acquisition of features of mechanoreceptor cell) PMID:15376326 | involved in, IBA; IEA
- Ntrk2 (neurotrophic tyrosine kinase, receptor, type 2): acts upstream of or within, IMP (occurs in fibula; results in acquisition of features of mechanoreceptor cell) PMID:15376326 | involved in, IBA; IEA
- Ntrk3 (neurotrophic tyrosine kinase, receptor, type 3): acts upstream of or within, IMP (occurs in fibula; results in acquisition of features of mechanoreceptor cell) PMID:15376326 | involved in, IBA; IEA

Further genes annotated to more specific terms (90):
- Adgrv1 (adhesion G protein-coupled receptor V1)
- Alg10 (ALG10 alpha-1,2-glucosyltransferase)
- Alms1 (ALMS1, centrosome and basal body associated)
- Ankrd24 (ankyrin repeat domain 24)
- Atoh1 (atonal bHLH transcription factor 1)
- Atp2b2 (ATPase, Ca++ transporting, plasma membrane 2)
- Atp8b1 (ATPase, class I, type 8B, member 1)
- Bmp4 (bone morphogenetic protein 4)
- Cdh23 (cadherin related 23 (otocadherin))
- Cecr2 (CECR2, histone acetyl-lysine reader)
- Clic5 (chloride intracellular channel 5)
- Clrn1 (clarin 1)
- Clrn2 (clarin 2)
- Cthrc1 (collagen triple helix repeat containing 1)
- Cux1 (cut-like homeobox 1)
- Diaph3 (diaphanous related formin 3)
- Dicer1 (dicer 1, ribonuclease type III)
- Dll1 (delta like canonical Notch ligand 1)
- Elmod3 (ELMO/CED-12 domain containing 3)
- Fat4 (FAT atypical cadherin 4)
- Fgf20 (fibroblast growth factor 20)
- Fgfr1 (fibroblast growth factor receptor 1)
- Fgfr3 (fibroblast growth factor receptor 3)
- Fzd2 (frizzled class receptor 2)
- Gabra5 (gamma-aminobutyric acid type A receptor subunit alpha 5)
- Gabrb2 (gamma-aminobutyric acid type A receptor subunit beta 2)
- Gabrb3 (GABRB3, gamma-aminobutyric acid type A receptor subunit beta 3)
- Gfi1 (growth factor independent 1 transcription repressor)
- Grxcr1 (glutaredoxin, cysteine rich 1)
- Grxcr2 (glutaredoxin, cysteine rich 2)
- Gsdme (gasdermin E)
- Hes1 (hes family bHLH transcription factor 1)
- Hes5 (hes family bHLH transcription factor 5)
- Hey1 (hairy/enhancer-of-split related with YRPW motif 1)
- Ift20 (intraflagellar transport 20)
- Ift27 (intraflagellar transport 27)
- Ift88 (intraflagellar transport 88)
- Jag1 (jagged 1)
- Jag2 (jagged 2)
- Kcnma1 (potassium large conductance calcium-activated channel, subfamily M, alpha member 1)
- Kcnq1 (potassium voltage-gated channel, subfamily Q, member 1)
- Kif3a (kinesin family member 3A)
- Lhfpl5 (lipoma HMGIC fusion partner-like 5)
- Mcoln3 (mucolipin 3)
- Minar2 (membrane integral NOTCH2 associated receptor 2)
- Mir96 (microRNA 96)
- Mks1 (MKS transition zone complex subunit 1)
- Myo3a (myosin IIIA)
- Myo3b (myosin IIIB)
- Myo6 (myosin VI)
- Naglu (alpha-N-acetylglucosaminidase (Sanfilippo disease IIIB))
- Nherf1 (NHERF family PDZ scaffold protein 1)
- Notch1 (notch 1)
- Otog (otogelin)
- Otogl (otogelin-like)
- Pafah1b1 (platelet-activating factor acetylhydrolase, isoform 1b, subunit 1)
- Pcdh15 (protocadherin 15)
- Pdzd7 (PDZ domain containing 7)
- Pjvk (pejvakin)
- Pls1 (plastin 1 (I-isoform))
- Pou4f3 (POU domain, class 4, transcription factor 3)
- Ptprq (protein tyrosine phosphatase receptor type Q)
- Rac1 (Rac family small GTPase 1)
- Rbpj (recombination signal binding protein for immunoglobulin kappa J region)
- Rest (RE1-silencing transcription factor)
- Ripor2 (RHO family interacting cell polarization regulator 2)
- Scrib (scribbled planar cell polarity)
- Sdc4 (syndecan 4)
- Sec24b (SEC24 homolog B, COPII coat complex component)
- Slc44a4 (solute carrier family 44, member 4)
- Slc4a7 (solute carrier family 4, sodium bicarbonate cotransporter, member 7)
- Slitrk6 (SLIT and NTRK-like family, member 6)
- Sod1 (superoxide dismutase 1, soluble)
- Strc (stereocilin)
- Tecta (tectorin alpha)
- Tmc1 (transmembrane channel-like gene family 1)
- Tmem132e (transmembrane protein 132E)
- Tomt (transmembrane O-methyltransferase)
- Tprn (taperin)
- Triobp (TRIO and F-actin binding protein)
- Trip11 (thyroid hormone receptor interactor 11)
- Tshr (thyroid stimulating hormone receptor)
- Tsku (tsukushi, small leucine rich proteoglycan)
- Ttc8 (tetratricopeptide repeat domain 8)
- Ush1c (USH1 protein network component harmonin)
- Ush1g (USH1 protein network component sans)
- Ush2a (usherin)
- Vangl2 (VANGL planar cell polarity 2)
- Wdpcp (WD repeat containing planar cell polarity effector)
- Whrn (whirlin)

Identifier: GO:0042490
Parent terms: is a neuron differentiation
Child terms with annotated genes: neuromast hair cell differentiation (2); inner ear receptor cell differentiation (89)
